microRNA set: INPP5K
Species: Homo sapiens
Database: miEAA, NPInter mature

microRNAs (13):
hsa-miR-132-3p hsa-miR-149-3p hsa-miR-192-3p hsa-miR-194-5p hsa-miR-21-3p hsa-miR-212-3p hsa-miR-3194-5p hsa-miR-370-3p hsa-miR-379-3p hsa-miR-411-3p hsa-miR-499a-3p hsa-miR-671-3p hsa-miR-6893-3p
